# Chronic Calcifying Pancreatitis

Organism: Homo sapiens
Source: Harmonizome dataset DisGeNET Gene-Disease Associations
Set type: disease
Association: gene-disease associations curated from genetic association studies
Measurement: genetic association by data aggregation from genome-wide association and other genetic association studies

A form of chronic pancreatitis that is characterized by calcification. (Human Phenotype Ontology, HP_0005236)

Genes (10):
- PSPH (phosphoserine phosphatase)
- BPIFA2 (BPI fold containing family A member 2)
- SPP1 (secreted phosphoprotein 1)
- RBM45 (RNA binding motif protein 45)
- PSPN (persephin)
- MSMB (microseminoprotein beta)
- RIDA (reactive intermediate imine deaminase A)
- STXBP3 (syntaxin binding protein 3)
- REG1A (regenerating family member 1 alpha)
- HLA-DRB1 (major histocompatibility complex, class II, DR beta 1)

Link: https://www.disgenet.org/browser/0/1/0/C4025231
